Category: Stress response: pathogen: ShK
Species: Caenorhabditis elegans
Database: WormCat

Genes (3):
sysm-1, mul-1, C14C6.5
